Gene set: Vitamin D-Resistant Rickets, X-Linked
Species: Homo sapiens
Database: Enrichr library DisGeNET
Set type: genes associated with a disease
Resource: https://www.disgenet.org

Genes (27):
- ACTB (actin beta)
- AVPR2 (arginine vasopressin receptor 2)
- BGLAP (bone gamma-carboxyglutamate protein)
- CLCN5 (Cl-/H+ antiporter 5)
- COX8A (cytochrome c oxidase subunit 8A)
- DKK1 (dickkopf Wnt signaling pathway inhibitor 1)
- DMP1 (dentin matrix acidic phosphoprotein 1)
- ENPP1 (ectonucleotide pyrophosphatase/phosphodiesterase 1)
- FAM20C (FAM20C golgi associated secretory pathway kinase)
- FGF2 (fibroblast growth factor 2)
- FGF23 (fibroblast growth factor 23)
- FRZB (frizzled related protein)
- GH1 (growth hormone 1)
- KL (klotho)
- MEPE (matrix extracellular phosphoglycoprotein)
- PHEX (phosphate regulating endopeptidase X-linked)
- POTEF (POTE ankyrin domain family member F)
- PTH (parathyroid hormone)
- PTRH1 (peptidyl-tRNA hydrolase 1 homolog)
- RAPGEF5 (Rap guanine nucleotide exchange factor 5)
- SCG5 (secretogranin V)
- SFRP1 (secreted frizzled related protein 1)
- SKA1 (spindle and kinetochore associated complex subunit 1)
- SLC17A1 (solute carrier family 17 member 1)
- SLC34A1 (solute carrier family 34 member 1)
- SLC34A3 (solute carrier family 34 member 3)
- TBX1 (T-box transcription factor 1)
